# PDS5B

Organism: Homo sapiens
Source: Enrichr library huMAP
Set type: proteins that physically interact with the named protein or belong to its complex
Resource: http://proteincomplexes.org/

Genes (9):
WAPL, RAD21, SMC3, EIF2S2, SMC1A, CDCA5, PRPF19, CDC5L, STAG1
